Organism: Homo sapiens
Source: Orphanet rare diseases and associated genes

Associated genes (1):
- NIPA1 (NIPA magnesium transporter 1): disease-causing germline mutation(s), PMID:14508710 PMID:15643603

Disease: Autosomal dominant spastic paraplegia type 6
A rare, pure or complex form of hereditary spastic paraplegia typically characterized by presentation in late adolescence or early adulthood as a pure phenotype of lower limb spasticity with hyperreflexia and extensor plantar responses, as well as mild bladder disturbances and pes cavus. Rarely, it can present as a complex phenotype with additional manifestations including epilepsy, variable peripheral neuropathy and/or memory impairment.
Identifier: ORPHA:100988
Parent terms: is a Pure or complex autosomal dominant spastic paraplegia
